Organism: Homo sapiens
Source: Harmonizome dataset TISSUES Text-mining Tissue Protein Expression Evidence Scores
Set type: tissue
Association: protein-tissue associations from automated text-mining of biomedical literature
Measurement: association by text-mining

Genes (1338):
ATP12A, ATP4A, TEF, TP53, CDX2, KLK7, GAST, MUC2, ALDH2, PTGS2, KRT7, CDKN2A, DSG1, CCND1, EPC2, COL4A6, SPRR3, TAC1, DSG3, KRT4, SMUG1, PCNA, KRT20, MUC5B, CDH1,
REXO1L1P, CD79A, EGFR, MUC6, ERBB2, B4GALT5, KRT14, ADH1B, ENO2, CALCA, CDX1, KRT13, KIT, TRPV1, GRP, CD34, PLCE1, VIP, CYP2E1, ECRG4, FHIT, ZNF135, COL17A1, COL4A5, ALB,
HRAS, IVL, PDPN, SST, TSPAN18, LYPD3, FLG, SPINK7, PGLYRP4, CHGA, CNN1, SYP, HID1, KRT8, CRP, GAL, SLC35E3, GCG, KRT5, NKX2-1, NOTCH1, ADH7, CYP2A6, VPS35L, SOD2,
SPRR1B, PSCA, RNF121, GSTA4, GSTA2, GSTP1, GSTA1, NAA10, ADH1A, GSTA3, INS, HRNR, ELP1, MUC1, MLN, CCK, NALF2, TYMP, TUBE1, ADH4, MTHFR, PDGFRA, CCL11, TP63, GATA5,
SHH, HTR3A, CYP1A1, TFF2, TXNRD3, TERT, CLDN7, NOX5, TMPRSS11B, HRH2, DELEC1, MIB1, MNX1, GSTM1, PGLYRP3, NPY1R, IL1B, LARS1, PRSS22, PPY, MKI67, NPS, ANO1, MUC4, CKAP5,
SERPINB4, KRAS, TFF1, PRTN3, ANXA10, TES, CXCL8, DSC2, MLH1, AGR2, RNF130, ACHE, CTAG2, CHAT, COL7A1, TMPRSS11A, MIR25, SLC18A3, RUNX3, FILIP1, CFAP251, SPNS2, CYP4B1, ODC1, CD4,
ALPG, ALPL, GHRL, GSTT4, CD68, ALPP, GSTT1, DNAH8, S100A2, CDK4, CLDN1, ANXA1, CTNNB1, TAGLN, POMC, NTS, NRAS, IL5, DEFB106B, NOCT, MET, AMDHD1, FN1, EVL, PRKAA1,
CLDN3, DDX21, SIGLEC16, COL19A1, NPY, GPX7, TESMIN, SERPINB3, ARID3C, RPL14, SLC17A6, AAAS, DECR1, S100A9, DSC3, BMP4, IL1RN, KLK13, XRCC1, CYP1A2, F2RL1, LPCAT2, WDFY2, TGFB1, HPGDS,
MMP8, RRH, CDC25B, ADH6, VEGFA, FAM3C, PGC, KLK15, SUSD4, VEGFC, S100A12, SCN10A, LGALS7B, AKT1, ERCC1, NMB, LEP, H2BC11, NBL1, P4HTM, B3GNT4, MAGEA3, GLB1, AFAP1, DNTT,
JPH4, S100A8, ENG, CALD1, NAPSA, PTH, CD44, BAX, ANKRD11, CRNN, PTCH1, SH3GL1, RNF14, NCAM1, SLC5A7, CCL26, UGT1A7, PTGES, TRPA1, DEFA5, RNF141, FGF10, TSLP, RSRC2, FGF7,
MDM2, PIK3CA, DPYD, FGFR2, DCLK1, AQP3, SI, AGAP2, PPT1, RNF24, AFP, STOML2, TP73, TRPC7, TMEM11, RNF32, SOX2, MAGEC1, TPSB2, CAPN14, COPA, HPD, KLF5, HELZ, DNMT3B,
FBXL19, PDCD4, BARX2, PTGER4, CDKN1A, KRT19, SLC10A1, DNMT1, TACR2, SSNA1, TBX1, GRB7, DENND2D, MCM7, UGT1A10, RB1, PIK3C2A, CASP3, TARS1, ALYREF, PGLYRP1, SLC35E2B, FSCN1, UGT1A8, TFF3,
CAT, KRT18, THSD1, TH, IL6, MMP9, INTS11, OCLN, MCM2, DERA, IL36A, ACP6, PIDD1, CMA1, WRAP53, LORICRIN, GCC2, WNT2, MAGEA6, TACR1, NR1H4, TYMS, GATA4, GDNF, HTR4,
ACP3, ELF3, CALB2, RECK, CTSL, NMBR, CYP2B6, CYP2A13, BCL2L1, SFRP1, SND1, ACTB, MAP7, CA9, CYP2C19, IL19, MSLN, EBF4, BEST3, BIRC5, C1QTNF12, TGFBR2, CDKN1B, CCNJ, CD6,
GPR27, XRCC3, TNF, MORC1, PDLIM7, IL13, FSCN3, ACTG1, KRT17, TACR3, TRPV4, ECI1, PGLYRP2, S100P, DRP2, TIMP3, FLRT1, USP9X, FSCN2, B3GAT1, LDOC1, TJP1, CLDN4, GPX2, LAMC2,
IGLV1-51, IFNA5, IGF1, KITLG, KLK5, MGAM, FGF4, MAVS, IFNB1, SOX17, IGF1R, FASLG, CXCL14, FGF1, MPO, EIF4E3, RARB, CARD6, GKN1, HSPB7, HYAL3, ERCC2, AURKA, CTSB, LCT,
FOXF1, CA6, S1PR2, DEFB4A, TF, MMP7, RBM38, SEL1L, UBQLN3, CTHRC1, ZBTB20, DMBT1, CACYBP, AQP10, TPSG1, B3GAT2, RNASE2, SFRP2, BCL2, CCNB1, LGALS7, EVA1A, DCUN1D1, LGR5, IGFBP3,
PER2, GABRA1, GCC1, MIR21, DUSP11, MAN1A1, OGG1, JUN, CYP1B1, KEAP1, PPIG, WIPF2, UGT1A5, MMP2, UGT1A4, LYZ, UGT1A1, PTEN, TPM1, PDS5A, NDRG1, OCM2, LRATD2, KNG1, RET,
S100A4, OCM, ANKRD42, PYM1, RPL28, MAN2C1, HES7, DNASE1L2, TSPO, VOPP1, MCM4, UGT1A9, EBF2, YAP1, ZNF74, FGF2, STAT3, NMD3, KLF4, SSX4, SSX4B, MTOR, FTL, RASSF10, ATMIN,
OR10T2, RNASE3, SAGE1, DGCR8, SFN, DKK4, FTH1, TTR, CYP2C18, NECTIN3, GAPDH, IGF2, MSH3, SRPRB, FOXA2, GPX1, PLAU, PYY, RRS1, YES1, GABRB3, THEM5, SULT2B1, SFRP4, SEMA5A,
GAA, CPSF4, BBS2, DLL3, CALM3, REPS2, CALM2, GADD45A, TOM1L1, HSPA4, CALM1, C7, CIP2A, MYC, ACE, CSF3, GPX5, HOXD4, ZNF217, TNNI3, ABO, HBA2, RPL15, CA2, EPCAM,
KLK8, GPX4, PTHLH, P2RX3, CDH2, ZEB2, AOX1, UGT2B4, TBX4, RPL7P32, ERCC5, SLC6A11, PAX9, MECOM, CTSS, GGT1, MAML1, CD109, FLNA, HIF1A, FAP, ADAP2, TG, CALB1, FOS,
SMAD4, EBF3, AGER, HMBS, SLC22A17, GOT2, SLC4A2, FBXO3, TIA1, TPM4, KLF10, HNRNPA2B1, INSIG2, RRAS, LTO1, SMTN, IGLV3-9, KRTDAP, EMP1, B3GNT3, MSH2, NT5E, TMEFF2, MDM4, MED10,
USP33, SRY, TRMT1, CACNA1B, CFP, AQP8, NKX6-3, P2RX2, SLC26A3, DKKL1, ITLN2, BST1, EZH2, NDUFS7, DVL3, DLL4, PLG, NOTCH3, NLRP9, HEYL, ARID3B, NAT2, FOXM1, FOXP3, LEPR,
AXL, BCL2L11, FECH, SHROOM2, BNC2, DCAF1, PCLAF, GLI2, TREX2, MGMT, RAB20, SRRM1, MAGEA1, DEPDC1, MIEN1, NPPA, NOSIP, ADH5, MBTPS1, NGFR, TNRC6A, PLAUR, GZMB, SMAD3, MMP1,
EPHX2, CDH17, NFKB1, KRT16, GPC3, KRT36, CHFR, APC, MMP12, RNF139, PPARG, SLC71A1, HOXC6, IKZF3, SLC2A1, BRCA1, SUSD2, SAP30BP, GP5, LCN2, GPA33, SUPT6H, DKK1, SERPINB1, CCKAR,
HOXB5, NEK4, CDK6, AGR3, HMX2, NMT2, MMP21, MMP26, ANXA5, XAF1, KDM4C, GCAT, RASSF1, TNRC6C, CENPF, CDH13, KDM4B, GPR39, MIR185, PTK6, SLC44A3, HACD4, DROSHA, CBR3, FLOT1,
TTN, FABP5, DOCK8, SKP1, CAPNS1, RBBP6, S100A14, PEBP1, RAPGEFL1, SCGB1D1, RNGTT, CLDN6, GPR158, HNF4A, FNBP1, MDC1, MIR203A, S1PR5, RBMS3, RAD51, ABCC5, FAM135B, FRAT1, COXFA4L3, SMARCD2,
CTNND2, MMP14, MAP1LC3C, CASP9, H2AX, ZIK1, GML, GDI2, RGS22, WIF1, ATOH1, CXCL3, ZSCAN18, DIRAS1, ATG5, HOXA13, SSBP2, TENM2, PARP1, MIR214, BAGE3, SRSF1, PRDX1, CDC5L, AKAP12,
ARHGAP5, SYF2, MIR10B, NRDC, CIAO1, PDGFRL, RIPK1, KRT6B, SIAE, CDK2, RSPO4, ASCL2, MIR27B, CCDC110, TFPI2, HAUS3, CCAR2, MTA1, TFRC, MT1M, RIOX2, ARHGEF4, MIR145, CKS2, BECN1,
RALB, UCHL1, HABP4, SCGB3A1, MIR192, ATP5F1B, CYBRD1, LOXL2, HOOK2, CCDC88A, BAD, GADD45B, TSPYL5, WNT3, RRM1, CLPP, NDUFAF2, PTPN21, SETD1B, RNF8, CACNA2D3, MSI1, MAPK3, ASH1L, CAPN10,
ME3, NDRG2, CCNL2, ADO, TSPYL4, PSMD10, UPRT, DICER1, MUC21, INHBA, CSNK1A1, OPN3, SPRR2A, ONECUT3, BTG1, MCM6, RACK1, SMYD2, NPRL2, RAB37, RPL6, ARF1, EZR, MAPK9, ID1,
PINX1, WNT9B, NKX2-8, SUB1, ADAMTS16, BMI1, MIR100, PLCD1, ADAM29, FBXO32, AKIP1, CAV1, SPRY4, STC2, TDG, MT1G, MAPK1, COX6C, TTK, CDIPT, RPN2, ATF3, PHF8, FRAT2, MARCHF8,
MED23, UBE2M, CALR, CCN4, ETV1, NDN, MIR133B, E2F5, PDE4DIP, PLK1, KIF22, CCN1, CAPZA1, SERBP1, CCNA1, AKR1B10, EIF5A2, DACT2, ERP44, PCCA, JAK2, BIRC2, MAP3K3, MCRS1, HOXC5,
CHEK1, IGHV3-30, EHD2, NKD2, TPX2, HDAC10, MYEOV, C19orf48P, ERO1A, TYRO3, RARRES2, GSK3B, CCT5, MIR98, PCDH17, PDPK1, ECT2, TSGA10, MUSTN1, LTBP4, ITGA3, ITGB4, STOM, WNT10A, WNT7B,
EPX, EMP3, RRM2B, MAD2L1P1, TP53INP1, MAP1LC3B, SKP2, POLB, PPP1R3A, TNFRSF12A, BMP6, SOX6, SPINT2, AKR1C2, HSPA8, SULF1, HAS3, SIX1, YY1, SOX4, LRP1B, DUSP6, CLDN14, PCTP, HSPB2,
HOXC9, CCNG2, SLC52A3, TNFAIP8, BIRC6, DNMT3A, PARD3, AURKB, RETREG1, RABAC1, UBE2L3, MAD2L1, MTUS1, BUB1B, GLUL, FRK, WNT8A, SLC39A6, ADGRL1, CDK11A, HOXC4, GCM1, MACC1, ZFP42, MADD,
PBX2, LAP3, FERMT2, POLR1H, HNRNPL, OSR2, SURF1, DIABLO, TNK2, TFAP2B, PFKL, PRKCI, SPHK1, MTDH, POSTN, GGCT, PTTG1, UPK1A, RRAS2, MUC3A, RAB25, UMPS, POU3F3, GOLPH3, PANX1,
HOXB9, FGF19, C1QBP, SGTA, MIRLET7C, ADAMTS9, KPNA2, ZMYND10, CTSV, TCN1, EIF2AK2, WNT8B, MIR15B, KAT2B, NCR1, S100A10, MIR10A, AZGP1, SHANK2, SEMA3B, LY6K, MIR183, ABCG2, PROC, FZD5,
WNT5B, CDK1, ETV4, PKP1, MT3, HOXD10, FOXH1, NOXO1, SLC31A1, NFIL3, SP3, FOSL1, BNIP3L, AMACR, LTBP3, CMKLR1, TRAF6, HSP90AA1, SLC12A6, ING1, BIRC3, LTBP2, HOXC8, GPX3, TWIST1,
MIRLET7B, PYCARD, SOX18, FTCD, FZD7, RPS6KB1, BHLHE40, ANKK1, FGF6, GATA6, NUPR1, CTTN, ITGA6, TCN2, NEFH, MAP4, CTBP2, SOX9, TNFAIP6, GJB2, TGM3, YME1L1, CRABP1, ZIC2, HDGF,
ATF4, CTCFL, DIRAS3, PSMB10, LATS2, CCN2, MKRN1, ALOX15, ZHX2, ULK1, FLOT2, ADIPOR2, NCSTN, HEBP2, WNT6, GADD45G, RAD51D, TRIM24, PTPN1, HOXA2, CENPH, MIR363, MCM5, RPL13A, PES1,
ADIPOR1, GSS, SYNE1, XIAP, WNT2B, CST3, MUC7, CCND2, CXCR1, TM4SF5, HBD, SERPINB6, SKIL, NLRC5, MYT1L, CBLIF, GLI1, CTSW, LTA4H, REEP5, RBBP8, BRWD1, OPA3, MYT1, STK11,
PPP2R1B, CXCL2, DNASE2, ERCC3, IL15RA, NCK2, APOB, PDIA3, IFNE, IGF2BP3, KLF6, NUDC, CDX4, LGALS3BP, ID4, IFITM2, SHBG, APOA1, HSD11B2, SLC23A2, ANGPTL7, CHD3, RPL7, FGF8, IL10,
CARD8, IL17F, GALNT3, CSN2, NLRX1, DGAT2L6, TOP2A, DDIT3, HBB, FABP6, CPA2, HUS1, AURKAIP1, H1-10, ALOX12, S1PR3, SH2B1, MUC17, IRF2, FKBP6, SART3, BNC1, SUGP1, DENND2B, LPAR1,
PYCR1, PDLIM1, SCNN1D, SMO, GIP, F7, FBN2, BEST1, SLC12A1, CUL1, TNFSF10, CD24, THBS2, OXA1L, ALDH1A1, RXRG, RELN, MAL, WASL, GJA1, ATP2A1, RELA, TCL1A, HOXA9, WDHD1,
PPP1R1B, HPSE, SREBF1, MIR93, LIF, OGA, CHRNA3, PTGDR, TLR3, CBX3, GSTM2, MIR19A, ERBB3, ASIC3, HFE, FXYD3, PDE2A, CYP2C9, RPGRIP1L, CAV2, SLC50A1, CTSZ, TRIB1, MKNK1, TET1,
TLR4, ERAS, ANXA2, NR0B2, CCL20, SLC25A16, RAF1, NPY2R, CNTN3, GKN2, NR3C2, CLDN18, HES5, PTGES3, SP1, NCOA3, CASP8, MTTP, UBAP1, MIXL1, CAMK2B, ATAD3A, TLR9, SLC23A1, RIPK3,
CDCP1, MESP1, THEM4, CLMP, MIR22, FOXE1, MT1E, SSX1, OGT, EMP2, FGFR1, EFNB3, CYP2R1, CD247, FABP2, ERV3-1, PIK3R1, PRSS3, ST13, POLK, ATG7, ELOVL6, EDA, SKI, SCGB2A2,
FNDC3A, METAP2, MAPK7, GNB3, NFRKB, PCK2, NLRC4, TCF21, TBX18, WNT5A, TNNT2, CITED2, TNFRSF18, FUT2, HAND1, OR2AG1, CCNE2, ATP1A1, ATM, PLA2G2A, GZMA, KLRK1, FHL1, FLT4, S1PR1,
PCK1, CXCL9, EIF5A, DLG3, CASP6, KRT81, PHF20, ERF, SLC11A2, HIC1, S100A11, CSTA, DOCK1, RAP1B, CD1A, TCF3, PTPRD, CASP7, DYNC1I2, P4HB, TNFRSF6B, PROX1, HYAL2, RASD1, A2M,
FOXC1, ITGA4, MYSM1, TIRAP, HOPX, RBPJ, MIR31, MTSS1, PER3, CELSR3, ADORA2A, FANCL, RAB11A, RALA, OSMR, NEO1, RAN, TNFRSF25, NOX1, S100A1, MSN, MTRR, MTAP, SLC7A5, GSTM3,
CA3, ARSH, SOAT1, ATRX, ZFPM2, ROBO2, EPHA3, PSG9, STAT1, CNOT8, TLR5, LTF, FBP1, HLA-DPA1, PABPC1, NDUFB9, CDC6, PLA2G4A, CEACAM5, NLRP12, MYCL, RAC3, DSG2, MIR223, DNAJC5,
SNAI2, IKBKB, PCDH11Y, PIN1, MMUT, PDGFD, ALDH3A1, DAB2, HOXA5, PGAM2, RNPEP, NPTN, ZFYVE9

Set: esophagus
A muscular tube that in humans is about nine inches (23 centimeters) long and passes from the pharynx down the neck between the trachea and the spinal column and behind the left bronchus where it pierces the diaphragm slightly to the left of the middle line and joins the cardiac end of the stomach. (BRENDA Tissue and Enzyme Source Ontology, BTO_0000959)
